ZNF622 K562
Homo sapiens, ENCODE eCLIP, as collected in the RBP Gene Set Collection v1.0

Content: genes whose RNA carries reproducible eCLIP peaks of the protein in the named cell line

Bound RNAs (3501):
AAGAB, AAK1, AAMP, AARS1, AARS2, AARSD1, AATF, ABCA11P, ABCA2, ABCA7, ABCA8, ABCC1, ABCC4, ABCC5, ABCD4, ABCF1, ABCF2, ABCF2-H2BK1, ABCF3, ABHD16A, ABHD18, ABHD2, ABHD3, ABI1, ABL2,
ACAA1, ACACA, ACAD10, ACADM, ACADVL, ACAP2, ACAP3, ACBD3, ACBD5, ACBD6, ACCS, ACIN1, ACO2, ACSL3, ACSL4, ACSM3, ACSS2, ACTG1P17, ACTL6A, ACTN1, ACTN4, ACTR1B, ACTR3B, ACTR3C, ACTR5,
ACTR6, ADAM10, ADAM17, ADAM9, ADAMTS14, ADAMTS3, ADAR, ADAT2, ADCY7, ADD1, ADD2, ADD3, ADGRE2, ADGRE5, ADGRV1, ADIPOR2, ADK, ADNP, ADSS2, AEBP2, AFDN, AFF1, AFF4, AFG1L, AFG2A,
AFG3L1P, AFG3L2, AFMID, AFTPH, AGAP1, AGAP3, AGAP6, AGFG1, AGK, AGL, AGO1, AGPS, AHCTF1, AHCYL1, AHI1, AHNAK, AHSA2P, AIFM1, AIMP1, AKAP17A, AKAP8L, AKAP9, AKNA, AKNAD1, AKT1S1,
AKT2, ALAD, ALDH1L2, ALG13, ALKBH6, ALOX5, AMOTL1, AMPD2, AMPD3, ANAPC15, ANAPC2, ANAPC5, ANAPC7, ANGPT1, ANK1, ANK3, ANKFY1, ANKHD1, ANKHD1-EIF4EBP3, ANKIB1, ANKLE2, ANKMY2, ANKRD10, ANKRD11, ANKRD12,
ANKRD13A, ANKRD13C, ANKRD13D, ANKRD17, ANKRD20A21P, ANKRD23, ANKRD27, ANKRD36, ANKRD36B, ANKRD36C, ANKRD39, ANKRD40, ANKS1A, ANKZF1, ANLN, ANO10, ANO6, ANO9, ANP32A, ANP32B, ANP32E, ANTXR2, ANXA1, AP1G1, AP1G2,
AP2A1, AP2B1, AP3B1, AP3D1, APAF1, APBA2, APC, APIP, APLP2, APOLD1, APTX, AQR, ARAP1, ARB2A, ARCN1, ARFGAP1, ARFGAP3, ARFGEF1, ARFGEF2, ARFIP2, ARFRP1, ARGLU1, ARHGAP11A, ARHGAP11A-SCG5, ARHGAP11B,
ARHGAP12, ARHGAP17, ARHGAP18, ARHGAP21, ARHGAP27P1-BPTFP1-KPNA2P3, ARHGAP33, ARHGAP4, ARHGAP5, ARHGAP6, ARHGDIA, ARHGEF1, ARHGEF10, ARHGEF11, ARHGEF12, ARHGEF19, ARHGEF2, ARHGEF25, ARHGEF6, ARHGEF7, ARID1A, ARID1B, ARID2, ARID3A, ARID4A, ARID4B,
ARIH1, ARIH2, ARK2N, ARL15, ARL6IP4, ARL8B, ARMC8, ARMH4, ARNT, ARPC4, ARPC4-TTLL3, ARPC5, ARRDC3, ASAP1, ASAP3, ASB1, ASB3, ASCC1, ASCC2, ASCC3, ASIC4, ASL, ASNS, ASPH, ASPM,
ASXL1, ASXL2, ATAD2, ATAD2B, ATAD3B, ATAD5, ATF2, ATF5, ATF6, ATF7, ATF7-NPFF, ATF7IP, ATF7IP2, ATG2A, ATG2B, ATG3, ATG4B, ATL2, ATL3, ATM, ATN1, ATP11A, ATP11B, ATP11C, ATP13A1,
ATP13A3, ATP1B3, ATP2A2, ATP2B1, ATP2B4, ATP5F1C, ATP5IF1, ATP5ME, ATP5MF, ATP5MF-PTCD1, ATP5PB, ATP5PD, ATP6V0A1, ATP6V0A2, ATP6V1B2, ATP6V1D, ATP6V1E1, ATP6V1G1, ATP6V1G2-DDX39B, ATP6V1H, ATP7A, ATP8B2, ATP8B3, ATPSCKMT, ATR,
ATRX, ATXN2, ATXN2L, ATXN7, ATXN7L1, AURKA, AURKB, AXIN1, AZI2, AZIN1, B3GALT1-AS1, B4GALNT4, BABAM1, BABAM2, BAG1, BAG3, BAGE2, BAIAP2L1, BANP, BARD1, BAZ1A, BAZ1B, BAZ2A, BAZ2B, BBS4,
BBX, BCAP29, BCAT1, BCCIP, BCL10, BCL2L2-PABPN1, BCL6, BCLAF1, BCOR, BCORL1, BDP1, BEND7, BEX4, BICD2, BICRAL, BIRC2, BIRC6, BIVM, BIVM-ERCC5, BLM, BLMH, BLTP1, BLTP2, BLTP3A, BMI1,
BMP1, BMP2K, BMS1, BMS1P1, BMS1P2, BMS1P20, BMS1P4, BMS1P4-AGAP5, BNIP2, BNIP3L, BOD1L1, BORCS7, BORCS7-ASMT, BPTF, BPTFP1, BRAF, BRCA1, BRD1, BRD10, BRD2, BRD3, BRD4, BRD7, BRD8, BRD9,
BRF1, BRIP1, BRIX1, BROX, BRPF1, BRSK1, BRWD1, BRWD3, BSDC1, BTAF1, BTK, BTN2A1, BUB1, BUB1B, BUB3, BUD31, BYSL, BZW1, BZW2, C11orf58, C11orf98, C19orf53, C1GALT1, C1orf35, C1orf52,
C20orf96, C22orf39, C2orf42, C5orf34, C6orf89, C9orf78, CA11, CABIN1, CACTIN, CACYBP, CALCOCO1, CALCOCO2, CALM2, CALML4, CALR, CALU, CAMK2G, CAMSAP1, CANX, CAPN1, CAPN2, CAPRIN1, CAPRIN2, CARD11, CARD9,
CARNMT1, CARS1, CASC3, CASP10, CASP2, CASP8AP2, CAST, CAT, CAVIN2, CBFA2T2, CBFA2T3, CBX1, CBX3, CBX4, CC2D1A, CC2D1B, CCAR1, CCAR2, CCDC112, CCDC117, CCDC12, CCDC136, CCDC137, CCDC138, CCDC14,
CCDC144NL, CCDC144NL-AS1, CCDC15, CCDC174, CCDC18, CCDC180, CCDC183, CCDC186, CCDC25, CCDC26, CCDC28B, CCDC34, CCDC47, CCDC50, CCDC57, CCDC59, CCDC6, CCDC66, CCDC77, CCDC82, CCDC88A, CCDC88B, CCDC88C, CCDC9, CCDC91,
CCDC93, CCNB1, CCND2, CCNH, CCNK, CCNL1, CCNL2, CCNT1, CCNT2, CCP110, CCPG1, CCS, CCSAP, CCT3, CCT5, CCT6A2P, CD151, CD2AP, CD37, CD46, CD55, CDC16, CDC37, CDC40, CDC42BPA,
CDC42BPB, CDC42BPG, CDC45, CDC50A, CDC5L, CDC73, CDCA3, CDCA7, CDCA8, CDK10, CDK11A, CDK11B, CDK12, CDK13, CDK16, CDK17, CDK5RAP1, CDK5RAP2, CDK5RAP3, CDKAL1, CDR2, CDYL, CEBPG, CEBPZ, CECR7,
CELF1, CENPB, CENPC, CENPE, CENPF, CENPH, CENPI, CENPN, CENPO, CENPT, CENPU, CEP104, CEP120, CEP128, CEP135, CEP152, CEP170, CEP192, CEP250, CEP290, CEP295, CEP350, CEP43, CEP44, CEP55,
CEP57, CEP57L1, CEP63, CEP70, CEP83, CEP85, CEP95, CEPT1, CERS2, CERT1, CETN3, CFAP298, CFAP298-TCP10L, CFAP36, CFDP1, CFLAR, CHAF1A, CHAF1B, CHAMP1, CHCHD3, CHCHD4, CHD1, CHD1L, CHD2, CHD3,
CHD4, CHD6, CHD7, CHD8, CHD9, CHEK2, CHERP, CHFR, CHKB, CHKB-CPT1B, CHMP1B, CHMP2A, CHMP2B, CHMP4A, CHMP4B, CHMP4BP1, CHMP5, CHORDC1, CHST11, CHTF18, CHURC1, CHURC1-FNTB, CIC, CIRSR, CIT,
CITED2, CIZ1, CKAP2, CKAP2L, CKAP5, CLASP1, CLASP2, CLASRP, CLCC1, CLCN6, CLCN7, CLINT1, CLIP1, CLK1, CLK2, CLK3, CLK4, CLNS1A, CLOCK, CLPB, CLPTM1, CLPX, CLSPN, CLSTN1, CLTB,
CLUH, CMSS1, CMTR1, CNDP2, CNNM2, CNNM3, CNOT1, CNOT10, CNOT2, CNOT3, CNOT4, CNST, CNTRL, CNTROB, COA5, COG1, COG5, COG7, COLGALT1, COMMD3-BMI1, COP1, COPA, COPB1, COPB2, COPG1,
COPG2, CORO1C, COX20, CPAP, CPEB4, CPED1, CPNE1, CPNE7, CPOX, CPQ, CPSF1, CPSF6, CPSF7, CRACR2B, CRAMP1, CRBN, CRCP, CREB1, CREB3L2, CREBBP, CREBRF, CREBZF, CRELD1, CREM, CRIPT,
CRLF3, CRNDE, CRNKL1, CROCCP2, CRTC1, CRTC2, CRTC3, CRY1, CRYBB2P1, CRYZL1, CSE1L, CSMD1, CSNK1A1, CSNK1D, CSNK1E, CSNK1G2, CSPP1, CSTF2T, CSTF3, CTCF, CTCFL, CTDSPL2, CTNNA1, CTNNAL1, CTNNBL1,
CTNND1, CTPS1, CTR9, CTSA, CTSF, CTSL, CTTN, CUL1, CUL2, CUL4B, CUL5, CUL7, CUTALP, CUTC, CUX1, CWC15, CWC22, CWC25, CWC27, CWF19L2, CXXC1, CYB5A, CYB5R4, CYCS, CYFIP1,
CYP3A5, CYTH1, CYTH2, CYTH3, CZIB, DAAM1, DAPK1, DAPK3, DARS1, DAXX, DBF4B, DBN1, DCAF1, DCAF13, DCAF15, DCAF6, DCAF8, DCK, DCP1A, DCTN1, DCUN1D1, DCUN1D4, DCUN1D5, DDA1, DDB1,
DDB2, DDHD1, DDHD2, DDI2, DDIT3, DDRGK1, DDX1, DDX10, DDX11, DDX17, DDX18, DDX21, DDX23, DDX24, DDX27, DDX31, DDX39A, DDX39B, DDX3X, DDX41, DDX42, DDX46, DDX47, DDX5, DDX50,
DDX52, DDX54, DDX55, DDX6, DEK, DENND4A, DENND4B, DENND4C, DENND5A, DENR, DEPDC1B, DET1, DGAT1, DGCR8, DGKD, DGLUCY, DHCR7, DHPS, DHRS1, DHRSX, DHX15, DHX16, DHX29, DHX34, DHX36,
DHX38, DHX8, DHX9, DIAPH1, DIAPH3, DIDO1, DIP2A, DIP2B, DIS3, DKC1, DLD, DLG1, DLG5, DMAP1, DMD, DMTF1, DMTN, DMXL1, DMXL2, DNA2, DNAAF4-CCPG1, DNAAF9, DNAH14, DNAH8, DNAJA1,
DNAJB11, DNAJB14, DNAJB6, DNAJC1, DNAJC10, DNAJC11, DNAJC17, DNAJC2, DNAJC21, DNAJC25, DNAJC25-GNG10, DNAJC3, DNAJC6, DNAJC7, DNAJC8, DNAJC9, DNHD1, DNM1, DNM1L, DNM2, DNMT1, DNMT3B, DNTTIP2, DOCK11, DOCK2,
DOCK6, DOCK8, DOCK9, DONSON, DOT1L, DPF2, DPM1, DPP7, DPP8, DPP9, DPY19L4, DPY30, DRAP1, DRC4, DROSHA, DTL, DTNBP1, DUS1L, DUS4L-BCAP29, DUSP22, DUSP8P5, DVL3, DYNC1H1, DYNC1I2, DYNC1LI1,
DYNC1LI2, DYNC2I1, DYRK1A, DYRK3, E2F3, E2F4, E4F1, EAF1, EAPP, EBAG9, EBNA1BP2, ECE1, ECHDC1, ECI2, ECPAS, ECT2, EDC4, EDEM1, EEA1, EEF1A2, EEF1AKMT2, EEF2K, EFCAB10, EFCAB14, EFR3A,
EFTUD2, EGFL7, EGFL8, EGR1, EHBP1, EHBP1L1, EHMT1, EHMT2, EIF1B, EIF2AK1, EIF2AK3, EIF2AK4, EIF2B3, EIF2B4, EIF2B5, EIF2D, EIF2S1, EIF2S2, EIF3A, EIF3B, EIF3C, EIF3D, EIF3G, EIF3J, EIF4A2,
EIF4E2, EIF4ENIF1, EIF4G1, EIF4G3, EIF5, EIF5B, ELAPOR2, ELAVL1, ELF1, ELF2, ELK4, ELL2, ELOA, ELP1, ELP2, EMC2, EMD, EME1, EMSY, ENGASE, ENO2, ENOSF1, ENPP3, ENTPD4, EP300,
EP400, EPB41, EPB41L2, EPC1, EPHX2, EPM2AIP1, EPRS1, EPS15, EPS15L1, ERAP1, ERBIN, ERC1, ERCC3, ERCC5, ERCC6L2, ERGIC2, ERI1, ERICH1, ERLEC1, ERLIN2, ERMARD, ERV3-1, ESF1, ESS2, ESYT1,
ETAA1, ETF1, ETNK1, EVI5, EVL, EWSR1, EXO1, EXOC1, EXOC3, EXOC4, EXOC7, EXOSC10, EXOSC2, EXOSC8, EXOSC9, EZH1, EZH2, EZR, FADS3, FAF1, FAF2, FAM114A1, FAM114A2, FAM120A, FAM133B,
FAM135A, FAM13A, FAM13B, FAM153CP, FAM177A1, FAM178B, FAM184A, FAM193A, FAM193B, FAM199X, FAM204A, FAM216A, FAM222B, FAM234B, FAM245B, FAM50A, FAM76B, FAM8A1, FANCA, FANCD2, FANCI, FAR1, FARSB, FASTK, FASTKD1,
FASTKD4, FBH1, FBRS, FBXO11, FBXO3, FBXO34, FBXO38, FBXO44, FBXO9, FBXW11, FBXW7, FBXW8, FCHO1, FCHO2, FDFT1, FDPS, FERMT3, FEZ2, FGD5-AS1, FGD6, FGF13, FGFR1OP2, FGFR3, FHIP2A, FHIP2B,
FHIT, FIBP, FIP1L1, FIRRE, FKBP15, FKBP5, FLII, FLNA, FLNB, FLVCR1, FMC1-LUC7L2, FMR1, FN3K, FNBP1L, FNBP4, FNDC3B, FNIP1, FOXJ3, FOXK2, FOXP1, FRA10AC1, FRG1, FRG1DP, FRG1GP, FRRS1,
FRYL, FTH1P3, FTSJ3, FTX, FUBP1, FUBP3, FUS, FXR1, FYB1, FYCO1, FYRD1, FZR1, G2E3, G3BP1, G3BP2, GAB2, GABBR1, GABPA, GABPB1, GABRE, GADD45GIP1, GAK, GALK2, GALM, GALNT12,
GALNT7, GAPVD1, GARS1-DT, GART, GATA2, GATAD2A, GATAD2B, GBF1, GCC1, GCC2, GCN1, GDA, GDI1, GDPD5, GET1-SH3BGR, GFM2, GFPT1, GFUS, GGA1, GGA2, GGA3, GGNBP2, GGT7, GIGYF1, GIGYF2,
GINS4, GIT2, GLB1L2, GLG1, GLMN, GLOD4, GLRX3, GLUD1P3, GLYR1, GMCL1, GMEB1, GMNN, GNAL, GNAQ, GNL1, GNL2, GNL3, GNL3L, GOLGA1, GOLGA2, GOLGA2P10, GOLGA3, GOLGA4, GOLGA5, GOLGA6L10,
GOLGA6L9, GOLGA6L9-OT1, GOLGA8A, GOLGA8B, GOLGB1, GOLIM4, GOLM2, GOLPH3L, GON4L, GOPC, GPALPP1, GPANK1, GPAT4, GPATCH1, GPATCH11, GPATCH2L, GPATCH4, GPATCH8, GPBP1, GPBP1L1, GPCPD1, GPN2, GPR108, GPS1, GPS2,
GRAMD4, GRHL1, GRIPAP1, GRK2, GRK6, GRPEL1, GRSF1, GRWD1, GSE1, GSPT1, GSS, GSTM2, GSTO1, GTF2A1, GTF2E2, GTF2F1, GTF2F2, GTF2H1, GTF2H2, GTF2H4, GTF2I, GTF2IP4, GTF2IRD1, GTF3C1, GTF3C3,
GTF3C5, GTF3C6, GTPBP1, GTPBP10, GTPBP2, GTPBP4, GUSBP11, GUSBP18, H1-2, H1-3, H1-4, H1-5, H2AC12, H2AZ1, HAGHL, HAPSTR1, HARS1, HARS2, HAT1, HAUS8, HBP1, HBS1L, HCLS1, HDAC1, HDAC2,
HDAC4, HDAC6, HDGF, HDGFL2, HDLBP, HEATR1, HECTD1, HECTD3, HECTD4, HELLS, HELZ, HEMGN, HEPH, HERC1, HERC2, HERC2P2, HERC2P3, HERC2P9, HERPUD1, HES1, HEXIM1, HGS, HIF1A, HIP1R, HIPK2,
HIRA, HIVEP1, HJURP, HLTF, HM13, HMBOX1, HMG20A, HMG20B, HMGB1, HMGB2, HMGB3, HMGN1P18, HMGN2, HMGN5, HMGXB3, HMGXB4, HMMR, HNRNPA2B1, HNRNPA3, HNRNPA3P6, HNRNPAB, HNRNPC, HNRNPD, HNRNPDL, HNRNPH1,
HNRNPH3, HNRNPK, HNRNPLL, HNRNPM, HNRNPR, HNRNPU, HNRNPUL1, HNRNPUL2, HNRNPUL2-BSCL2, HOOK2, HOOK3, HOXB3, HP1BP3, HPCAL1, HPF1, HPS4, HRC, HSD17B4, HSD17B7, HSDL1, HSF1, HSF4, HSP90AA1, HSP90AB1, HSP90AB2P,
HSP90AB4P, HSP90B1, HSPA1A, HSPA1B, HSPA4, HSPA5, HSPA9, HTATSF1, HTT, HUWE1, HYCC2, HYOU1, HYPK, IARS1, ICA1, ICE1, ID2, IDH1, IDH3A, IDUA, IFNGR1, IFRD1, IFRD2, IFT122, IFT172,
IFT38, IGF2BP1, IGF2BP2, IGF2BP3, IGF2R, IK, IKBIP, IKBKB, IKZF1, IL23A, ILF2, ILF3, ILK, ILKAP, ILRUN, IMMP2L, IMMT, IMP4, INCENP, ING1, ING2, ING3, ING5, INMT-MINDY4, INO80,
INO80B, INO80B-WBP1, INO80D, INO80E, INPP5B, INPPL1, INTS1, INTS10, INTS11, INTS13, INTS3, INTS4, INTS6L, INTS7, INTU, IP6K2, IPO5, IPO7, IPO8, IPO9, IQCB1, IQGAP1, IQGAP2, IQGAP3, IQSEC1,
IREB2, ISCU, ISL2, ISY1, ISY1-RAB43, ITCH, ITGA2B, ITGA5, ITGAV, ITGB3BP, ITM2B, ITPR1, ITPR3, ITPRID2, ITSN2, IVNS1ABP, IWS1, JAK1, JAK2, JARID2, JMJD1C, JMJD6, JMJD7-PLA2G4B, JMY, JPT2,
JUN, KANSL1, KANSL2, KANSL3, KAT2A, KAT5, KAT6A, KAT6B, KAT7, KAT8, KATNA1, KATNAL1, KBTBD11-OT1, KCNH2, KCNIP2, KCTD19, KCTD2, KCTD3, KDM1A, KDM2A, KDM2B, KDM3A, KDM4B, KDM4C, KDM5A,
KDM5B, KDM5C, KDM6A, KDM7A, KEL, KHDC4, KIAA0232, KIAA0319L, KIAA0586, KIAA1143, KIAA1586, KIDINS220, KIF11, KIF13A, KIF14, KIF15, KIF18A, KIF18B, KIF1B, KIF20A, KIF20B, KIF21A, KIF22, KIF23, KIF2A,
KIF2C, KIF5A, KIF5B, KIFC1, KIFC2, KIN, KIZ, KLC1, KLHDC10, KMT2A, KMT2B, KMT2C, KMT2D, KMT2E, KMT5A, KMT5B, KMT5C, KNL1, KNOP1, KNTC1, KPNA1, KPNA3, KPNA4, KPNA5, KPNA6,
KRI1, KRIT1, KRR1, KRT18P31, KRT8P33, KRT8P39, KTN1, KYAT1, L3MBTL1, LAMA5, LAMB1, LAP3, LARP1, LARP1B, LARP4, LARP7, LARS1, LAS1L, LASP1, LATS1, LBHD1, LCAT, LCP1, LCP2, LDB1,
LDLR, LEMD3, LENG8, LEO1, LGALS8, LIG1, LIN28B, LINC00115, LINC00174, LINC00265, LINC00467, LINC01002, LINC01088, LINC01089, LINC01203, LINC01234, LINC01446, LINC01572, LINC01606, LINC01666, LINC02432, LINC02476, LINC02506, LINC02864, LINC02882,
LLGL2, LMBR1, LMNA, LMNB2, LONP1, LONRF3, LPIN1, LPIN2, LRBA, LRCH3, LRCH4, LRIF1, LRIG2, LRP5, LRP5L, LRP6, LRP8, LRPAP1, LRRC37B, LRRC40, LRRC69, LRRC8D, LRRFIP1, LRRFIP2, LSG1,
LSM14A, LSM14B, LSM3, LSS, LTBP4, LTN1, LTV1, LUC7L, LUC7L2, LUC7L3, LUZP1, LYAR, LYN, LYRM2, LYSMD3, LZTR1, MACC1, MACF1, MACO1, MAD1L1, MADD, MAEA, MAGED2, MAGI1, MAGOH,
MALAT1, MAML1, MAML2, MAN1A2, MAN1B1, MAN2A1, MAN2A2, MAN2C1, MAP1A, MAP1B, MAP1LC3B, MAP2K1, MAP2K5, MAP3K11, MAP3K2, MAP3K4, MAP3K5, MAP3K7, MAP4, MAP4K3, MAP4K4, MAP4K5, MAP7D1, MAP7D3, MAPK1,
MAPK12, MAPK14, MAPK3, MAPK8IP3, MAPKAPK2, MAPKAPK5, MAPRE1, MAPRE3, MARCHF3, MARCHF6, MARCHF7, MARF1, MARK2, MARK3, MARK4, MARS1, MAST2, MAT2A, MATCAP1, MATR3, MAX, MBD1, MBD2, MBD4, MBOAT2,
MBTPS1, MCF2L2, MCM10, MCM3, MCM3AP, MCM5, MCM6, MCM7, MCM8, MCM9, MCTS2, MDC1, MDM4, MDN1, MEA1, MEAF6, MED12, MED13, MED13L, MED15, MED23, MED24, MED28, MEF2C, MEIOB,
MELK, MEMO1, MESD, METAP1, METAP2, METTL13, METTL14, METTL17, METTL22, METTL25B, METTL2B, METTL3, MFAP1, MFN1, MFSD11, MGA, MGC4859, MIA3, MIB1, MIB2, MICA, MICAL3, MICALL2, MICOS10, MICOS10-NBL1,
MICU1, MICU2, MIDEAS, MIER1, MIGA1, MIGA2, MINDY2, MINDY4, MINK1, MIPOL1, MIR144, MIR17HG, MIR2110, MIR3652, MIR3655, MIR3667HG, MIR3916, MIR451A, MIR4732, MIR4751, MIR548XHG, MIR6866, MIS18BP1, MITF, MKI67,
MKLN1, MKNK1, MKS1, MLEC, MLH1, MLLT10, MLLT6, MLX, MLXIP, MMS22L, MNAT1, MND1, MNMIP1, MOB1B, MON2, MORC2, MORC3, MORF4L1, MORF4L1P1, MORF4L2, MOSPD2, MOV10, MPHOSPH10, MPHOSPH6, MPHOSPH8,
MPHOSPH9, MPP1, MRE11, MRGBP, MRNIP, MROH1, MROH7-TTC4, MRPL16, MRPL21, MRPL9, MRPS15, MRPS23, MRPS25, MRPS28, MRPS33, MRPS5, MRPS9, MRRF, MRS2, MRTFA, MRTO4, MSANTD4, MSH3, MSH5, MSH5-SAPCD1,
MSH6, MSI2, MSL1, MSL3, MSN, MSTO2P, MTA3, MTBP, MTCL1, MTDH, MTF2, MTG1, MTHFD1L, MTHFS, MTIF2, MTMR14, MTMR3, MTOR, MTR, MTREX, MTRF1L, MTRFR, MTRR, MUC19, MUC20-OT1,
MUC4, MUS81, MXD3, MXD4, MXRA8, MYB, MYBBP1A, MYC, MYCBP, MYCBP2, MYH10, MYH9, MYL4, MYL6, MYLIP, MYO18A, MYO18B, MYO19, MYO6, MYO9B, MYRF, MYSM1, N4BP2, NAA15, NAA16,
NAA25, NAA35, NAA40, NACA3P, NADSYN1, NAF1, NAP1L1, NAP1L4, NAPB, NAPG, NARF, NARS1, NASP, NAT10, NAT9, NBAS, NBEAL2, NBL1, NBN, NBPF11, NBPF12, NCAM2, NCAPD2, NCAPD3, NCAPG,
NCAPH, NCAPH2, NCBP1, NCBP2, NCBP3, NCK2, NCKAP1, NCKAP1L, NCOA1, NCOA3, NCOA4, NCOR1, NCOR2, NDC80, NDE1, NDFIP2, NDUFA10, NDUFA13, NDUFAF2, NDUFB8, NDUFC2, NDUFC2-KCTD14, NDUFS1, NECAB3, NEDD4,
NEDD4L, NEDD8, NEDD8-MDP1, NEK1, NEK2, NELFA, NELFCD, NELFE, NEMF, NET1, NF1, NF2, NFAT5, NFATC2, NFATC2IP, NFE2L2, NFIA, NFIC, NFKBIA, NFRKB, NFXL1, NFYB, NGDN, NGLY1, NIBAN1,
NICN1, NIPBL, NKAP, NKTR, NLN, NLRP1, NMD3, NMI, NMT1, NMT2, NMU, NNT, NOB1, NOC2L, NOC3L, NOL10, NOL12, NOL3, NOL4L, NOL7, NOL8, NOLC1, NOM1, NONO, NOP14,
NOP2, NOP56, NOP58, NOSIP, NOSTRIN, NPAT, NPEPPS, NPIPB4, NPIPB5, NPIPP1, NPLOC4, NPM1, NPM1P27, NPM1P39, NPRL2, NPTN, NQO2, NR1H2, NR2C1, NR2C2, NR2F2-AS1, NR3C1, NR6A1, NRBP1, NRBP2,
NRDC, NRDE2, NSA2, NSD1, NSD2, NSD3, NSFL1C, NSMCE2, NSMCE4A, NSRP1, NSUN2, NSUN4, NSUN5P1, NSUN5P2, NSUN6, NT5C2, NT5C3A, NT5DC2, NT5DC3, NUB1, NUCB1, NUCB2, NUCKS1, NUCLEOLIN, NUDC,
NUDCD1, NUDCD3, NUDT3, NUF2, NUFIP2, NUMA1, NUP107, NUP133, NUP153, NUP160, NUP205, NUP210, NUP214, NUP42, NUP58, NUP62CL, NUP85, NUP88, NUP98, NUSAP1, NUTM2A-AS1, NVL, NXF1, OBSCN, OCRL,
ODF2, ODR4, OFD1, OGA, OGDH, OGFOD1, OGT, OIP5-AS1, OPA1, OPHN1, OPLAH, OPTN, ORC6, OS9, OSBP, OSBP2, OSBPL2, OSBPL7, OSBPL8, OSGEP, OTUB1, OTUD3, OTUD4, OTUD5, OTUD6B,
OTUD7B, OTULIN, OXCT1, OXSR1, P2RY1, P3H1, P4HA2, P4HB, PA2G4, PAAF1, PABIR2, PABPC1L, PABPN1, PACS1, PACSIN2, PAF1, PAFAH1B1, PAGE5, PAIP2, PAK2, PALS1, PAN2, PAN3, PANK4, PAPOLA,
PAPOLG, PARD3, PARD6B, PARG, PARN, PARP1, PARP2, PARP4, PARP6, PARPBP, PATL1, PAXBP1, PAXIP1, PBDC1, PBK, PBRM1, PCBP2, PCF11, PCGF3, PCGF3-AS1, PCGF5, PCID2, PCM1, PCMTD1, PCMTD2,
PCNP, PCNT, PCOLCE, PCSK4, PCSK6, PCSK7, PCSK9, PCTP, PCYOX1L, PCYT1A, PCYT2, PDAP1, PDCD11, PDCD4, PDCD5, PDCD6, PDCD6-AHRR, PDCD6IP, PDCL, PDE4DIP, PDE4DIPP2, PDE8A, PDHA1, PDHB, PDHX,
PDIA3, PDIA4, PDIA5, PDIA6, PDK1, PDLIM7, PDPK1, PDPR, PDRG1, PDS5A, PDS5B, PDXDC1, PDXDC2P, PDXDC2P-NPIPB14P, PEAK1, PELI1, PELP1, PER1, PES1, PES1P1, PEX14, PEX19, PFAS, PFDN2, PFDN4,
PFDN6, PFKFB2, PFKFB3, PFKFB4, PFKL, PFKP, PGBD1, PGK1, PGK1P1, PHACTR2, PHACTR4, PHAX, PHC1P1, PHC3, PHF1, PHF10, PHF12, PHF13, PHF14, PHF19, PHF20, PHF20L1, PHF21A, PHF23, PHF3,
PHF6, PHF8, PHGDH, PHIP, PHKA1, PHKA2, PHKB, PHRF1, PHTF1, PHTF2, PHYKPL, PI4KA, PI4KAP1, PI4KAP2, PI4KB, PIAS3, PIBF1, PIDD1, PIEZO1, PIK3C2A, PIK3C3, PIK3CA, PIK3CB, PIKFYVE, PILRB,
PIM1, PIN1, PIP4K2B, PIP4K2C, PIP5K1C, PITPNA, PITRM1, PJA2, PKD1, PKD1P6-NPIPP1, PKM, PKN2, PKN3, PKP4, PLA2G4B, PLCB3, PLCD1, PLCG1, PLCG2, PLCXD1, PLEC, PLEKHA5, PLEKHB2, PLEKHH2, PLEKHH3,
PLEKHM1P1, PLEKHM2, PLK1, PLOD1, PLXNA1, PLXNA3, PLXNB2, PMM1, PMM2, PMPCB, PMS1, PMS2CL, PMS2P1, PMS2P3, PNCK, PNISR, PNKP, PNN, PNO1, POFUT2, POFUT4, POGZ, POLA1, POLA2, POLD1,
POLE, POLE2, POLE3, POLG, POLG2, POLGARF, POLI, POLK, POLR1A, POLR1HASP, POLR2A, POLR2B, POLR2J2-UPK3BL1, POLR2J4, POLR3A, POLR3C, POLR3D, POLR3E, POLR3G, POLR3GL, POLR3K, POM121, POM121C, POMT1, POR,
POTEE, POTEKP, POU2F1, PPAN, PPAN-P2RY11, PPARD, PPFIA1, PPFIA4, PPHLN1, PPIG, PPIL2, PPIL4, PPIP5K2, PPM1G, PPME1, PPP1R10, PPP1R12A, PPP1R12B, PPP1R12C, PPP1R13L, PPP1R14C, PPP1R15A, PPP1R15B, PPP1R2, PPP1R21,
PPP1R37, PPP1R7, PPP1R8, PPP1R9B, PPP2R1B, PPP2R2A, PPP2R2D, PPP2R3C, PPP2R5C, PPP2R5E, PPP3CB, PPP4R1, PPP4R2, PPP4R3A, PPP4R3B, PPP5C, PPP6R1, PPP6R2, PPP6R3, PPT2-EGFL8, PPWD1, PRAME, PRC1, PRCC, PRDM10,
PRDM2, PREPL, PRH1, PRIM1, PRKAA1, PRKAR2B, PRKCA, PRKCB, PRKCQ, PRKCSH, PRKD2, PRKDC, PRKRIP1, PRMT1, PRMT3, PROSER1, PROSER3, PRP4K, PRPF18, PRPF3, PRPF31, PRPF38A, PRPF38B, PRPF39, PRPF40A,
PRPF6, PRPF8, PRR12, PRR4, PRRC1, PRRC2B, PRRC2C, PRSS21, PSIP1, PSMA3, PSMA3-AS1, PSMA4, PSMA7, PSMC1, PSMC3, PSMC3IP, PSMC4, PSMD1, PSMD11, PSMD12, PSMD14, PSMD2, PSMD4, PSMD7, PSME1,
PSME2, PSME3IP1, PSME4, PSPC1, PSRC1, PSTPIP2, PTAR1, PTBP2, PTCD1, PTCD3, PTGES3L, PTGES3L-AARSD1, PTH2R, PTK2, PTK2B, PTMA, PTMAP2, PTMS, PTOV1, PTPN1, PTPN12, PTPN23, PTPN7, PTPRA, PTPRC,
PTPRS, PTTG1IP, PUF60, PUM1, PUM2, PUM3, PURA, PUS1, PUS7, PVT1, PXK, PYDC2-AS1, PYGL, QARS1, QKI, QRICH1, QSOX2, R3HDM1, R3HDM2, RAB10, RAB11B, RAB11FIP1, RAB18, RAB24, RAB3GAP1,
RAB8A, RABEP1, RABGAP1, RABGAP1L, RABGEF1, RABL6, RACGAP1, RAD18, RAD21, RAD23B, RAD50, RAD51AP1, RAD51B, RAD54L, RAD54L2, RAI14, RALB, RALBP1, RALGDS, RANBP10, RANBP2, RANBP3, RANGAP1, RAP1A, RAP1GAP,
RAPGEF2, RAPGEF6, RARS2, RASA1, RASA3, RB1CC1, RBAK, RBAK-RBAKDN, RBBP4, RBBP5, RBBP6, RBBP7, RBBP8, RBCK1, RBL1, RBL2, RBM10, RBM12B, RBM14-RBM4, RBM17, RBM19, RBM20, RBM22, RBM23, RBM25,
RBM26, RBM27, RBM28, RBM33, RBM34, RBM39, RBM4, RBM41, RBM4B, RBM5, RBM6, RBM8A, RBSN, RC3H1, RC3H2, RCCD1, RCE1, RCHY1, RCL1, RCOR1, RCOR3, RDH13, RDX, RECQL4, REL,
RELA, RELCH, RERE, REST, REV1, REV3L, REXO1, REXO2, REXO4, RFC1, RFC3, RFC4, RFC5, RFWD3, RGL2, RHAG, RHBDF1, RHOBTB1, RHOBTB3, RHOF, RHOT1, RHOT2, RHOXF2, RHPN1, RIC1,
RICTOR, RIF1, RIMKLB, RINT1, RIOK1, RIOK3, RIPOR3, RLF, RLIM, RN7SK, RN7SKP118, RN7SKP173, RN7SKP176, RN7SKP203, RN7SKP230, RN7SKP48, RN7SKP71, RN7SKP80, RNA5-8SP6, RNA5SP141, RNA5SP248, RNA5SP370, RNASEH1, RNASEH2C, RNF10,
RNF111, RNF114, RNF115, RNF121, RNF123, RNF139-DT, RNF157, RNF168, RNF19A, RNF20, RNF213, RNF214, RNF216, RNF220, RNF40, RNF41, RNF44, RNF6, RNF8, RNGTT, RNMT, RNPC3, ROCK1, ROCK2, ROR2,
RP9, RPA2, RPAP2, RPAP3, RPF2, RPL19, RPL22L1, RPL31, RPL35, RPL38, RPL4, RPL41, RPL4P4, RPL4P5, RPL5, RPL5P1, RPLP2, RPRD1A, RPRD2, RPS10-NUDT3, RPS24, RPS27AP12, RPS6KA4, RPS6KC1, RPTOR,
RRBP1, RREB1, RRM2, RRN3, RRP1, RRP12, RRP15, RRP1B, RRP36, RRP7BP, RRP8, RSBN1, RSBN1L, RSF1, RSKR, RSL1D1, RSRC1, RSRC2, RSRP1, RTCB, RTEL1, RTEL1-TNFRSF6B, RTF1, RTF2, RTL8A,
RTL8C, RTN3, RTN4, RUFY1, RUFY2, RUFY3, RUNDC1, RUVBL1, RWDD1, RXRB, RYBP, S100A13, S100PBP, SAAL1, SACK1D, SAE1, SAFB, SAFB2, SAGE1, SAMD1, SAMSN1, SAP130, SAP30BP, SAPCD1, SARNP,
SARS1, SARS2, SART1, SART3, SASS6, SAT1, SATB2, SBF1, SBNO1, SBNO2, SCAF1, SCAF11, SCAF4, SCAF8, SCAI, SCAPER, SCARB1, SCART1, SCFD1, SCHLAP1, SCIN, SCLT1, SCMH1, SCML2, SCP2,
SCRIB, SCRN2, SCYL1, SDAD1, SDCCAG8, SDE2, SDF4, SDHAP1, SDHAP2, SDHAP4, SEC14L1, SEC16A, SEC22A, SEC23IP, SEC24A, SEC24B, SEC24D, SEC31A, SEC31B, SEC61A1, SEC61A2, SEC62, SEC63, SECISBP2, SEL1L,
SEL1L3, SELENBP1, SELENOK, SELENOS, SEM1, SEMA4C, SENP5, SENP6, SENP7, SEPTIN11, SEPTIN6, SEPTIN7, SEPTIN8, SEPTIN9, SERBP1, SERF2, SET, SETD1A, SETD1B, SETD2, SETD5, SETDB1, SETX, SF1, SF3A1,
SF3A3, SF3B1, SF3B2, SF3B3, SF3B6, SFI1, SFMBT2, SFPQ, SFSWAP, SFXN1, SGMS1, SGO1, SGSM2, SGSM3, SGTA, SH2B1, SH3BGR, SH3BGRL, SH3BP5, SH3BP5L, SH3GL1, SH3GL3, SHKBP1, SHPRH, SHTN1,
SIDT2, SIK3, SIKE1, SIL1, SIN3A, SIN3B, SIRAL2, SIRT1, SIRT7, SKI, SKIC2, SKIC3, SLBP, SLC12A4, SLC20A1, SLC25A36, SLC26A6, SLC29A2, SLC30A7, SLC36A1, SLC37A3, SLC38A1, SLC38A2, SLC39A7, SLC40A1,
SLC43A3, SLC44A4, SLC44A5, SLC4A1AP, SLC4A2, SLC4A7, SLC6A6, SLC75A1, SLC7A5P1, SLC7A5P2, SLC9D1, SLF1, SLK, SLMAP, SLTM, SLU7, SMAD3, SMAD5, SMAP1, SMARCA2, SMARCA4, SMARCA5, SMARCAD1, SMARCC1, SMARCC2,
SMARCE1, SMC1A, SMC2, SMC3, SMC4, SMC5, SMC6, SMCHD1, SMG1, SMG1P2, SMG1P3, SMG6, SMG9, SMNDC1, SMPD4BP, SMPD4P1, SMTN, SMURF1, SMURF2, SMYD3, SNAI1, SNAP47, SNAPC1, SNAPC4, SNAPC5,
SNHG10, SNHG17, SNHG20, SNHG29, SNHG32, SNHG6, SNIP1, SNORD3B-1, SNRNP200, SNRNP25, SNRNP27, SNRNP40, SNRNP48, SNRPA, SNRPA1, SNRPB2, SNRPD1, SNRPF, SNUPN, SNX1, SNX16, SNX2, SNX25, SNX29, SNX5,
SNX6, SNX9, SOAT1, SOD1, SON, SOS1, SP100, SP140L, SP2, SP3, SPAG5, SPAG7, SPAG9, SPART, SPAST, SPATS2, SPATS2L, SPC25, SPCS3, SPDL1, SPECC1, SPECC1L, SPECC1L-ADORA2A, SPEN, SPG11,
SPG7, SPIDR, SPOPL, SPOUT1, SPPL2B, SPRED2, SPTA1, SPTB, SPTBN1, SPTLC1, SPTLC2, SRBD1, SRCAP, SREBF1, SREBF2, SREK1, SRFBP1, SRGAP2, SRGAP2C, SRP54, SRP68, SRP72, SRPK1, SRPK2, SRPRA,
SRRM1, SRRM2, SRRT, SRSF1, SRSF10, SRSF11, SRSF2, SRSF3, SRSF4, SRSF5, SS18, SS18L1, SSB, SSBP2, SSR1, SSRP1, SSX2IP, SSX3, ST20-MTHFS, ST6GALNAC1, STAG1, STAG2, STAG3L2, STAG3L5P, STAG3L5P-PVRIG2P-PILRB,
STAMBP, STARD3, STARD9, STAT2, STAT3, STAT6, STAU2, STEAP1B, STIL, STIP1, STK17A, STK24, STK25, STK26, STK3, STK38, STK4, STMN1, STRA6LP, STRBP, STRIP1, STRIP2, STRN, STRN4, STT3A,
STX10, STX12, STX16, STX16-NPEPL1, STX17, STX18, STX2, STX3, STX4, STX6, STXBP1, STXBP2, STXBP3, STXBP4, STXBP5, SUCO, SUDS3, SUGP1, SUGP2, SUGT1P4-STRA6LP, SUGT1P4-STRA6LP-CCDC180, SUN1, SUN2, SUPT16H, SUPT5H,
SUPT6H, SUPT7L, SURF6, SUSD1, SUZ12, SUZ12P1, SWI5, SYAP1, SYCP2L, SYF2, SYMPK, SYNCRIP, SYNGAP1, SYNJ1, SYNJ2, SYNRG, SYVN1, SZT2, TAB1, TAB2, TAB3, TACC1, TACC3, TADA2A, TAF1,
TAF13, TAF15, TAF1C, TAF1D, TAF7, TAMM41, TANGO2, TANK, TAOK1, TAOK3, TARBP1, TARS1, TARS3, TAS2R14, TASOR, TASOR2, TAX1BP1, TBC1D12, TBC1D15, TBC1D17, TBC1D20, TBC1D22A, TBC1D23, TBC1D31, TBC1D32,
TBC1D5, TBC1D7, TBC1D9B, TBCA, TBCC, TBCD, TBCE, TBK1, TBL1X, TBL1XR1, TBP, TBX18, TCEA1, TCEA1P2, TCEAL9, TCERG1, TCF12, TCF25, TCF4, TCHP, TCIRG1, TCOF1, TDG, TEC, TELO2,
TENM1, TENT4A, TERF2, TERF2IP, TES, TET1, TEX10, TEX2, TFB1M, TFDP1, TFDP2, TFIP11, TFPI, TFR2, TFRC, TGDS, TGIF1, TGOLN2, TGS1, THAP9-AS1, THBS3, THEM4, THOC1, THOC2, THOC5,
THOP1, THRAP3, THSD1, THUMPD2, THUMPD3-AS1, TIA1, TICRR, TIMELESS, TIMM23, TIMM23B-AGAP6, TIMM44, TIPIN, TJP1, TJP2, TLE2, TLE3, TLK1, TLK2, TLN1, TM9SF2, TM9SF4, TMA16, TMA7, TMC6, TMCO1,
TMED10, TMED5, TMED8, TMED9, TMEM106B, TMEM116, TMEM131, TMEM131L, TMEM138, TMEM161B, TMEM161B-DT, TMEM165, TMEM18, TMEM214, TMEM259, TMEM263, TMEM41B, TMEM50B, TMEM63A, TMEM63B, TMEM94, TMF1, TMOD1, TMOD2, TMPO,
TMX1, TMX4, TNFAIP2, TNFAIP3, TNFRSF10B, TNIK, TNIP1, TNIP2, TNKS2, TNNI3, TNNT1, TNPO1, TNPO2, TNRC6A, TNRC6B, TOMM34, TONSL, TOP1, TOP1MT, TOP2A, TOP2B, TOP3B, TOP6BL, TOPBP1, TOR1AIP1,
TOX4, TP53BP1, TP53BP2, TP53INP1, TPCN1, TPM1, TPM2, TPM3, TPM3P9, TPM4, TPMT, TPP2, TPR, TPTEP2-CSNK1E, TPX2, TRA2A, TRA2B, TRABD, TRAF2, TRAF3, TRAF6, TRAF7, TRAK1, TRAK2, TRAP1,
TRAPPC10, TRAPPC11, TRAPPC8, TRIM14, TRIM24, TRIM25, TRIM27, TRIM33, TRIM37, TRIM38, TRIM4, TRIM41, TRIM44, TRIM52, TRIM52-AS1, TRIM58, TRIM59, TRIM59-IFT80, TRIP10, TRIP11, TRIP12, TRIT1, TRMT11, TRMT13, TRMT1L,
TRMT2A, TRMU, TRNT1, TRPC4AP, TRPM7, TRPS1, TRRAP, TSC1, TSC2, TSC22D2, TSEN2, TSLIG1, TSLIG2, TSNAX, TSNAX-DISC1, TSPYL6, TSR1, TSTD3P, TTBK2, TTC1, TTC13, TTC14, TTC17, TTC21B, TTC27,
TTC3, TTC4, TTC8, TTF2, TTI1, TTK, TTLL3, TTLL5, TUBA4A, TUBB6, TUBE1, TUBGCP3, TUBGCP5, TUBGCP6, TUFT1, TUT4, TUT7, TXLNA, TXLNG, TXNDC16, TXNDC9, TXNL1, TYK2, TYW1, TYW5,
U2AF1L4, U2AF2, U2SURP, UBA2, UBA5, UBA6, UBAC1, UBALD1, UBAP2, UBAP2L, UBBP4, UBC, UBE2E1, UBE2G2, UBE2H, UBE2M, UBE2O, UBE2Q1, UBE2Q2, UBE2Q2P1, UBE2Q2P2, UBE2V2, UBE3A, UBE3C, UBE4B,
UBFD1, UBL7-DT, UBN1, UBN2, UBP1, UBR1, UBR2, UBR3, UBR4, UBR5, UBTF, UBXN11, UBXN2A, UBXN4, UBXN7, UBXN8, UCHL5, UCKL1, UFD1, UFL1, UGGT1, UGP2, UHMK1, UHRF2, UIMC1,
ULK1, ULK3, UNC13D, UNC45A, UNK, UPF1, UPF2, UPF3A, UPF3B, UPK3BL1, UPK3BL3P, UQCC1, UQCC6, UQCRB, URB1, URI1, USP1, USP10, USP14, USP15, USP16, USP19, USP22, USP24, USP25,
USP28, USP30, USP32, USP34, USP36, USP37, USP42, USP47, USP48, USP8, USP9X, UTP14A, UTP18, UTP20, UTP25, UTP3, UTP6, UVRAG, UVSSA, VAC14, VAMP2, VAMP4, VAPA, VAPB, VARS1,
VASP, VAV1, VCF1, VDAC3, VEGFA, VEZT, VIRMA, VMP1, VPS13A, VPS13B, VPS13C, VPS13D, VPS28, VPS33B, VPS36, VPS39, VPS41, VPS45, VPS4A, VPS53, VPS54, VPS72, VPS8, VRK1, VRK2,
VTA1, VTI1B, VWA5A, VWA8, WAC, WAPL, WASF2, WASF4P, WASH3P, WASHC2A, WASHC4, WASL, WBP11, WBP4, WDFY2, WDHD1, WDR11, WDR12, WDR26, WDR27, WDR3, WDR33, WDR36, WDR37, WDR43,
WDR44, WDR45, WDR46, WDR48, WDR59, WDR62, WDR70, WDR75, WDR76, WEE1, WHAMM, WIPF2, WIPI2, WRN, WSB1, WWC2, XAB2, XIST, XPA, XPC, XPNPEP1, XPO1, XPO4, XPO5, XPO6,
XPR1, XRCC5, XRCC6, XRN1, XRN2, XRRA1, XYLB, YARS1, YBX3, YEATS2, YES1, YIPF4, YIPF6, YJU2B, YLPM1, YME1L1, YTHDC1, YTHDC2, YTHDF3, YWHAE, YWHAG, YY1, YY1AP1, ZBED1, ZBED6,
ZBED8L, ZBTB11, ZBTB35, ZBTB37, ZBTB40, ZC3H11A, ZC3H13, ZC3H14, ZC3H15, ZC3H18, ZC3H4, ZC3H6, ZC3H7A, ZC3H8, ZCCHC7, ZCCHC8, ZDHHC17, ZDHHC5, ZEB2, ZFAND2B, ZFAT, ZFC3H1, ZFP91, ZFP91-CNTF, ZFPM2,
ZFR, ZFX, ZFYVE27, ZGPAT, ZGRF1, ZKSCAN1, ZKSCAN5, ZKSCAN8, ZMAT2, ZMIZ1, ZMIZ2, ZMYM2, ZMYM3, ZMYM4, ZMYM6, ZMYND19, ZMYND8, ZNF100, ZNF106, ZNF107, ZNF117, ZNF121, ZNF146, ZNF148, ZNF160,
ZNF195, ZNF207, ZNF213-AS1, ZNF236, ZNF24, ZNF26, ZNF266, ZNF276, ZNF280A, ZNF282, ZNF292, ZNF3, ZNF316, ZNF317, ZNF318, ZNF321P, ZNF326, ZNF33B, ZNF367, ZNF394, ZNF398, ZNF407, ZNF432, ZNF445, ZNF451,
ZNF480, ZNF512, ZNF512B, ZNF514, ZNF529, ZNF558, ZNF562, ZNF577, ZNF587, ZNF595, ZNF598, ZNF609, ZNF618, ZNF622, ZNF638, ZNF649, ZNF652, ZNF678, ZNF692, ZNF700, ZNF711, ZNF721, ZNF731P, ZNF736, ZNF76,
ZNF761, ZNF767P, ZNF777, ZNF783, ZNF791, ZNF800, ZNF808, ZNF816-ZNF321P, ZNF830, ZNF833P, ZNF841, ZNF850, ZNF852, ZNF887P, ZNF891, ZNFX1, ZNHIT6, ZPR1, ZRANB1, ZRANB2, ZSCAN12, ZSWIM8, ZUP1, ZWILCH, ZWINT,
ZZEF1
